down-turned corners of mouth
Mus musculus, Mouse Genome Informatics, Mammalian Phenotype annotations of single-gene genotypes

the lateral points of the oral cavity opening appear in a lower position that the rest of the lips

Identifier: MP:0003749
Synonyms: down slanted corners of mouth; down turned corners of mouth; down-slanted corners of mouth
Parent terms: is a abnormal mouth shape

Genes whose perturbation gives this phenotype (1):
- Fes (Fes proto-oncogene, tyrosine kinase): Fes<tm2Mcs>/Fes<+> PMID:11977979
